Organism: Canis lupus familiaris
Source: Gene Ontology annotations
Aspect: molecular function
Evidence codes: IEA electronic annotation

Genes annotated directly (2):
- MINDY1: enables, IEA
- MINDY2: enables, IEA

Further genes annotated to more specific terms (3):
USP16 USP36 USP49

GO term: histone deubiquitinase activity
A deubiquitinase that cleaves ubiquitin from a histone protein to which it is conjugated.
Identifier: GO:0140934
Parent terms: is a deubiquitinase activity; is a histone modifying activity
Child terms with annotated genes: histone H2B deubiquitinase activity (2); histone H2A deubiquitinase activity (1)
